GO term: metanephric loop of Henle development
Species: Gallus gallus
Database: Gene Ontology annotations
Description: The process whose specific outcome is the progression of the metanephric loop of Henle over time, from its formation to the mature structure. The metanephric loop of Henle is a metanephric nephron tubule that connects the proximal convoluted tubule to the distal convoluted tubule in the metanephros.
Identifier: GO:0072236
Synonyms: metanephric intermediate tubule development
Parent terms: is a loop of Henle development; is a metanephric nephron tubule development
Child terms with annotated genes: metanephric descending thin limb development (1)
Aspect: biological process
Evidence codes: IEA electronic annotation

Genes annotated directly (1):
- POU3F3 (POU class 3 homeobox 3): involved in, IEA

Further genes annotated to more specific terms (1):
AQP1
